# positive regulation of mast cell chemotaxis

Organism: Homo sapiens
Source: Gene Ontology annotations
Aspect: biological process
Evidence codes: IBA biological aspect of ancestor; IDA direct assay; IEA electronic annotation

Any process that increases the rate, frequency or extent of mast cell chemotaxis. Mast cell chemotaxis is the movement of a mast cell in response to an external stimulus.

Genes annotated directly (6):
- PGF (placental growth factor): involved in, IBA
- VEGFA (vascular endothelial growth factor A): involved in, IDA PMID:19275959; IBA
- VEGFB (vascular endothelial growth factor B): involved in, IDA PMID:19275959; IBA
- VEGFD (vascular endothelial growth factor D): involved in, IDA PMID:19275959; IBA
- VEGFC (vascular endothelial growth factor C): involved in, IDA PMID:19275959; IBA
- SWAP70 (switching B cell complex subunit SWAP70): involved in, IEA

Identifier: GO:0060754
Parent terms: is a positive regulation of leukocyte chemotaxis; is a regulation of mast cell chemotaxis
Regulates: positively regulates mast cell chemotaxis
